GO term: regulation of ventricular cardiac muscle cell membrane repolarization
Species: Rattus norvegicus
Database: Gene Ontology annotations
Description: Any process that modulates the establishment or extent of a membrane potential in the polarizing direction towards the resting potential in a ventricular cardiomyocyte.
Identifier: GO:0060307
Synonyms: regulation of ventricular cardiac muscle cell repolarization; regulation of ventricular cardiomyocyte membrane repolarization
Parent terms: is a regulation of cardiac muscle cell membrane repolarization
Regulates: regulates ventricular cardiac muscle cell membrane repolarization
Child terms with annotated genes: regulation of membrane repolarization during ventricular cardiac muscle cell action potential (3)
Aspect: biological process
Evidence codes: IBA biological aspect of ancestor; IEA electronic annotation; ISO sequence orthology; ISS sequence or structural similarity

Genes annotated directly (16):
- Kcne5 (potassium voltage-gated channel subfamily E regulatory subunit 5): involved in, IBA; IEA; ISO
- Kcne1 (potassium voltage-gated channel subfamily E regulatory subunit 1): involved in, IBA; ISO
- Kcne2 (potassium voltage-gated channel subfamily E regulatory subunit 2): acts upstream of or within, ISO | involved in, IBA; ISO
- Gja1 (gap junction protein, alpha 1): acts upstream of or within, ISO
- Kcne4 (potassium voltage-gated channel subfamily E regulatory subunit 4): involved in, IBA
- Kcne3 (potassium voltage-gated channel subfamily E regulatory subunit 3): involved in, IBA
- Scn5a (sodium voltage-gated channel alpha subunit 5): involved in, ISS; ISO
- Cav3 (caveolin 3): involved in, IEA; ISO
- Snta1 (syntrophin, alpha 1): involved in, IEA; ISO
- Zmpste24 (zinc metallopeptidase STE24): acts upstream of or within, ISO
- Kcnh2 (potassium voltage-gated channel subfamily H member 2): acts upstream of or within, ISO | involved in, IBA; ISO
- Wdr1 (WD repeat domain 1): acts upstream of or within, ISO
- Kcnh6 (potassium voltage-gated channel subfamily H member 6): involved in, IBA
- Gja5 (gap junction protein, alpha 5): acts upstream of, ISO | acts upstream of or within, ISO
- Scn4b (sodium voltage-gated channel beta subunit 4): involved in, IBA; ISO
- Ank2 (ankyrin 2): involved in, IEA; ISO

Genes annotated directly: involved in, ISO (5):
- Akap9 (A-kinase anchoring protein 9)
- Cacna2d1 (calcium voltage-gated channel auxiliary subunit alpha2delta 1)
- Kcnq1 (potassium voltage-gated channel subfamily Q member 1)
- Nos1ap (nitric oxide synthase 1 adaptor protein)
- Scn1b (sodium voltage-gated channel beta subunit 1)

Further genes annotated to more specific terms (2):
Casq2, Rnf207
